# metal-dependent deNEDDylase activity

Organism: Drosophila melanogaster
Source: Gene Ontology annotations
Aspect: molecular function
Evidence codes: IDA direct assay

An metal-dependent isopeptidase activity that cleaves NEDD8 from a target protein to which it is conjugated.

Genes annotated directly (1):
- CSN5 (COP9 signalosome subunit 5): enables, IDA PMID:12737805

Identifier: GO:0140758
Parent terms: is a metallopeptidase activity; is a deNEDDylase activity
